Arid3b
Mus musculus (genes given as human orthologs), Harmonizome dataset JASPAR Predicted Mouse Transcription Factor Targets 2025

AT rich interactive domain 3B (BRIGHT-like). This gene encodes a member of the ARID (AT-rich interaction domain) family of DNA-binding proteins. The encoded protein is homologous with two proteins that bind to the retinoblastoma gene product, and also with the mouse Bright and Drosophila dead ringer proteins. A pseudogene on chromosome 1p31 exists for this gene. Members of the ARID family have roles in embryonic patterning, cell lineage gene regulation, cell cycle control, transcriptional regulation and possibly in chromatin structure modification. [provided by RefSeq, Jul 2008] (NCBI Entrez Gene Database, 10620)

Link: https://ncbi.nlm.nih.gov/gene/56380
Set type: transcription factor
Association: target gene-transcription factor associations predicted using known transcription factor binding site motifs
Measurement: association by computational motif search

Genes (2256):
VN1R5, SYCP3, PRAMEF7, SPIN2B, ZNF34, OR4C15, PRL, OR8K3, OR5P2, DEFA6, OR5B3, OR8G5, OR8H3, EIF1AY, OR2AG2, OR4A16, SSX4B, TAS2R14, IFNA7, RBMY1D, OR14C36, OR5AC2, SULT2A1, MRGPRX1, ALYREF,
MSANTD5, SLC22A9, PRSS2, OR5H15, KRTAP4-3, OR5T2, HSD3B1, CD200R1, CWC22, OR4C46, NLRP4, SPOP, OR14A2, CLDN34, KLRC1, CSTA, OR7G2, SCN4A, OR5W2, OR4C16, OR7D4, ZNF429, OR3A1, HLA-DOB, CATIP,
OR5D18, OR5T3, HAVCR1, OR4C11, OR5AN1, EID2B, GBP6, SLCO1A2, OR5K3, OR10G9, POTEA, DHX29, MTREX, OR56B1, REG1B, MAGEA10, CDC5L, TEX15, KRTAP3-3, ITIH1, RP9, RNF213, KLRB1, OR5M9, OR6C3,
OR7E24, OR5AL1, PCDHB5, SFTPA2, TAS2R10, POLG2, KCNMB3, CYP3A5, PGM5, ACP7, ESM1, SERPINB9, FBXW12, DSG1, OR4F17, CHIA, VN1R4, TAAR8, OR8B12, H2AL3, PCDHB4, OR6C1, OR4D10, OR5M11, PLSCR1,
OR4K15, CXCL3, MIPEP, RBMXL3, ENPP2, OR52R1, SERPINA3, OR7G1, CES1, OR4B1, CLEC2D, OR52N2, OR10AG1, OR10A3, MAGEB5, CCL21, OR4L1, MYH7B, APOBEC2, PHF11, SLC44A2, POU4F3, OR2AJ1, MAGEB6, OR2T5,
OR2AK2, OR5D3, PRR23B, OR8B3, ACOX3, KRTAP10-11, ST20-MTHFS, OR1J1, KRTAP4-5, OR4C45, OR4C12, OR8D2, FPR2, ANG, KLK1, LPA, CAVIN4, OR11G2, ANXA10, CLEC4C, OR12D3, TAS2R13, OR51B6, OR8A1, PMEL,
CTNNB1, ANKRD37, OR11H7, CYP4F12, OR6C76, PTP4A1, OR4S2, TMEM26, DIP2C, PNLDC1, KYAT1, BCLAF3, OR6C65, SPAM1, ZNF780A, OR8D1, SERPINB3, ZNF845, OR5M1, TRIM6-TRIM34, POT1, OR5L1, KLKB1, BCL11B, OR2L13,
ADAM20, TFEB, FGB, PCDHA4, OR52N4, HEATR6, GZMK, AKR1E2, SDC1, SPINT4, KIAA1958, LRIG3, GRM5, OR4F29, SPATA31F1, DEFB110, OR7A17, OR9K2, UQCRC1, NIPSNAP3A, OR6N1, SERPINB6, OR5K2, KHDC1L, GZMB,
NLRP9, OR5B2, TP53RK, OR5F1, SCN2A, OR5K4, TAAR5, OR9Q2, OR2A14, OR10Q1, BRMS1L, OR56A3, GJA1, OR13C3, OR6C6, SH2D1B, SDHAF1, ARHGEF33, OR56B2, MACROD2, PLPPR2, GALE, ERMARD, ITM2C, HOXC6,
UBE2A, OR51F1, SEMA3A, TMEM260, OR10W1, CCDC172, LRRC63, GBP2, MICA, ANKRD22, OR9G9, POLK, PMCH, OR6C74, RNASE3, OR2T7, ATAD2B, NDUFA12, ADD3, OR4K1, TEX13D, LIPH, SLTM, FBXO34, XYLB,
TAS2R46, HBS1L, PCDHA9, UGT2A2, METAP2, OR2H1, OTUB2, CYP2A7, OR10H2, SEC62, AKR1B10, DSPP, LANCL2, OR6C70, MTNR1A, OR52A5, XIRP2, FANCI, HHLA1, ADGB, KIAA1210, OR5I1, OR2J2, RARB, TMEM81,
CCM2L, SIRT4, ABCB5, ATP5F1A, MED27, GPN3, LY6S, TOR1B, TTF1, DYNLT1, TRIM43B, LIPI, OR2AP1, MMRN1, TSHB, EPGN, C5, CSMD3, ZNF724, ASTL, ZKSCAN1, ALKBH1, PZP, ANGPTL3, DEFB113,
CLEC12A, TKTL2, OR6C75, OLFM4, FABP9, OR5B21, PIK3C3, OGN, KDELR2, ZFYVE27, CDC25A, IDI1, LIPF, CTBS, TLR4, OR8U3, SLC7A13, PCDHGA7, OR8J3, ARHGAP32, H2BC13, OR4C6, PXT1, ID2, TRNT1,
CREB3L4, DRP2, YIPF7, EVI2A, OR2W1, OAS1, TSPAN8, ATIC, OR8K5, RGS18, DEFB116, FAM161B, COQ6, ZNF426, ABCB1, OR5D14, OR5J2, ADAM29, ZNF775, UBE2V2, RMI2, RIOX2, OR10X1, PALLD, PRPS1L1,
CERCAM, ADORA3, TMIGD3, DYSF, SIRPB1, COG7, KLRK1, DDX27, OR1N1, POPDC3, CHGA, SUFU, GPR75-ASB3, GPR75, HAUS1, KERA, AADACL4, GAPDH, BMP5, WDR12, SGO2, ACADS, APOL3, DDI1, HOXC13,
RBM8A, LRRC19, TGM4, CCDC194, BTBD9, LY6G5C, TDRKH, OR8I2, PGAM4, KRTAP13-3, USP32, PRKD3, RNF34, PARM1, PLAAT3, OR4X2, KBTBD6, RAD21L1, THEMIS, CDH10, LRRC47, TMPRSS11F, GTF2H2C, DEFB105B, PSMC1,
ZBBX, JAGN1, SEPTIN11, ATP6V1H, RGS20, DTHD1, MPG, IFNE, PIGT, DSCAM, OR9Q1, CUL5, THOC2, OR2Y1, COMMD3, DNAH12, OR8U1, CXCL17, TRIM24, ATAT1, PLSCR4, HORMAD2, TPP2, CATSPERE, LSM10,
PLA2G4C, OR52E2, ALG8, TMEM45A, PCDHGA8, FCRL1, LRRC10, LDLR, GJD4, VPREB1, TOP3B, IL11RA, IPO7, LNX1, LIPT2, CFHR1, OPN5, TRIM5, IL21, TSPYL1, OR52N5, ADHFE1, PRPF40B, CYCS, VXN,
MRPL16, SLC4A10, UGT2A1, SCG2, KRT33A, CYP2R1, VGLL1, CYLC1, CLEC7A, MNDA, OR1B1, TIMM9, TIGD4, UQCRB, FMO4, RAMAC, SSBP1, GNGT1, RAD51AP2, PDGFRL, AMTN, RIPK1, CFAP44, TRIML2, STAP1,
OR5M8, TBC1D1, EXOC1, CNGA1, RETNLB, NEU3, ZNF536, KRT28, LRRC71, HTR1A, OR4E2, ASDURF, NUP160, OR7G3, GNRH1, MS4A6A, MYLK4, GASK1B, EIF4A2, SLC35G1, SLC6A2, CABS1, ACOT1, H4C15, DDI2,
OR10G6, PCDHA3, SFT2D1, BCL2L15, MARCHF2, TAS2R42, PARD3, SOAT1, PCDHA2, EIF3F, SLC17A3, OR5AP2, TMEM14A, IGFN1, ABCA8, CTAGE9, HSD17B4, OR6K2, SALL2, OR51Q1, FAM237A, VPS13B, CHAF1A, OR8G3, DCSTAMP,
GTF2A2, RBM24, SLC25A31, CES2, ACTL6A, CYB5A, GBP4, OR4N5, HOOK1, NAT8, UGT1A3, FAM90A19, UCHL3, METTL21C, AFM, CSN1S1, TMBIM1, RMDN2, FSBP, CSGALNACT2, SARAF, ADSL, DNAH14, MALSU1, EVI2B,
SLC26A3, CCR5, UBAP1L, OR9G4, STXBP4, HESX1, DHRS7C, NRAS, BPNT1, EIF3J, EPYC, APH1B, GNAT3, GPR85, MRPL40, ISCA1, DRGX, PM20D1, TBC1D23, TPH2, GDAP1, S100A9, TTYH2, WDR20, SLC17A4,
SYSRN, DESI2, CAAP1, WDR5B, JRKL, CRACD, WDR48, GRB14, TMCO1, KLF18, CAPZA1, OR10G3, POLR2K, DUX4, NR5A2, POU2AF2, GADD45GIP1, RNF113A, COPS8, TGIF2LY, TOX4, NUBPL, CD320, FYB1, SLC19A3,
CCDC184, MACC1, TNFRSF17, UBL4A, HSD17B3, IL23R, COL25A1, LIPM, TAF1B, SKA3, MRPL57, DALRD3, TAX1BP1, MRPL44, WDFY1, ODF1, DOK2, AREG, SERPINB1, DFFA, OR9I1, GFER, AFF1, NOXO1, E2F4,
TTLL13, ZNF212, RSBN1, GEMIN8, GPR17, CSNK1G3, AGFG1, QRFPR, MGAT4C, TMEM212, KLK6, RGS21, EIF2D, EID2, SMIM40, TNK2, RAB39B, ABHD4, DAD1, CD36, SAMD9L, FBXL4, CACNA1D, MBD3L5, NKAP,
YIPF4, FSTL5, KIF18A, METTL15, STON1-GTF2A1L, SEC16B, OR1Q1, SPINK1, PACSIN3, SPCS3, ECM2, TRIM52, FSHR, PRR32, IL20RB, ARHGAP9, MAGEB18, TMEM217, RNLS, CCDC125, ALOXE3, KAT2B, UCMA, TCHHL1, TCEAL6,
TENM4, MINAR2, ERMAP, CPXCR1, RIOK3, OR51G1, HIPK4, P2RY12, EPCIP, ZNF25, RLIG1, AURKB, SCN1A, GTPBP1, XCL1, OR4C3, ASB17, ANKLE1, MUC15, TMEM243, ZNF281, STK26, NRSN1, HERC6, BRD3,
ALPK1, MYEF2, TFPI2, BHLHE22, HEXIM1, GJA5, LSM5, OR4K5, PTGS1, RNF150, LRIT2, GAPT, ZC3H6, ARHGEF7, SVIP, AVEN, ARL8B, SP8, OTX2, ADH7, ASB12, SLC22A6, WDR17, SH3RF1, ASCC3,
AP4S1, VANGL2, BEST3, DSG4, PTX3, LNP1, PDE6A, GC, ASH2L, SPINK8, FDCSP, PGAP1, RBM11, SLC25A32, UNC79, SPINK14, SLC38A1, IDI2, ERLEC1, CLDN11, OR5M3, ERCC6, TMPRSS15, CYB5R1, IPO4,
DDX59, MAT1A, POGLUT1, TMEM35B, NDN, ZNF274, IL36RN, RCBTB2, SMPX, CHCHD4, NR2C2AP, HAT1, HEMGN, CALN1, NME9, PSMA7, CHORDC1, GALNT5, AFG2B, WTAP, LURAP1L, DMD, IAPP, DMAC2, TTC23,
ATOH7, LYPD3, FER, PCDHGA11, RNF7, TAMM41, ALKBH8, TRDN, FABP2, PRPF8, ARHGEF2, RWDD3, CD209, DPAGT1, CBLIF, BANK1, ERICH5, IFRD1, OR10A2, RNF222, MFSD12, SLC10A2, CNGA3, PCNX1, MPLKIP,
OR5B12, CNDP1, OR4D6, MAB21L3, SCN3A, GLIPR1L2, CCDC179, OR6F1, NPVF, PSTPIP2, MAGEB16, PCDHA8, ENDOG, MUC19, CST3, CPVL, A1BG, GABRG1, TRIT1, OR2F2, CXCL10, SELENOS, CFAP144, SCP2D1, E2F5,
BTLA, MC2R, NME5, KRTAP4-12, SLC15A2, OR14J1, DLC1, CDK6, SH2D1A, ACAD11, PRLR, AHSP, ZNF648, PRKCI, LPIN2, BLCAP, TFAP2B, PDLIM3, SPATA13, HSPE1, NMS, SPMIP1, SRARP, CCNB1IP1, PPT1,
ELAPOR2, OR4P4, SWSAP1, CRTAC1, CERS1, KRT27, MTG2, GREM2, DMTF1, HTR3B, BSPRY, OR10V1, NONO, CCR1, SMU1, DHX16, GCG, PEDS1, FAIM, PRR27, ADGRF4, LGALS8, RAET1E, MYO5B, KCTD18,
PLAG1, TASL, ZFHX4, SMARCAL1, PIGH, FOXC2, GRXCR2, AP1B1, EEF2K, AKAP12, SASS6, MCOLN1, TMEM62, HDAC9, FAM171B, UGT1A7, SDHAF4, SLC22A13, ASCL4, PCDHGC3, H3C13, KIFC1, UGT3A2, CLCN6, TMEM214,
PNMA6F, SNRPD2, XKR9, SMPDL3A, MEF2C, WAC, INSIG2, MARCHF10, IL19, C1D, VPS41, NR1H4, OSGIN2, PHYHIPL, ITCH, PCDHGA1, TAF7, OR51G2, DYNC1I2, NOX4, RNASE6, OR4A15, PIK3C2G, ADGRG4, OR6C2,
IMPG1, IL18RAP, PHLPP1, ZNF239, PJA1, CSTF2T, HTR2C, RHOG, PCDHB2, KDM4C, ATG13, CYP4F2, SLC38A11, GSTA5, TMEM145, CRISP1, OR2A4, TMT1A, EMC2, CALCB, PNPLA8, HRNR, ODAM, IQCJ, ENPP3,
DDC, VPS8, GINS1, CTAG1B, PLPP5, LTA4H, PRMT9, TMEM106B, CLVS1, NEU4, PPP1R2C, TRIQK, CCNC, GMPR2, ABCC2, TYR, SERPINB10, EFTUD2, TEX26, TMEM87B, PEX19, RBBP5, VWA5A, DRD4, RGSL1,
SAMSN1, RICTOR, DZIP3, CIP2A, WDR49, KPNA1, B4GALT4, PCDHGA6, ADAM2, TRPC5OS, TCL1B, IFIT1B, NME8, DPM3, VAC14, TUBGCP5, IL6ST-DT, MAL2, PRICKLE3, F9, RXFP1, ITFG2, FPGT-TNNI3K, LOC112694756, H1-3,
SLC1A3, SELENOI, MMP13, PLEKHA8, TRAPPC6A, BLOC1S3, CYP4F8, CMTM3, PCDHGA12, PXDN, MPZ, VEGFD, POLR1B, ZNG1F, CFLAR, LMAN1, SPATA31H1, KRR1, NDUFAF1, PPP4R3C, TIMM17A, LRRTM2, TSPAN6, GLYAT, MYG1,
CSRNP3, OMD, BBC3, GMPS, SERPINB2, RIPK2, ZFAND6, ARF4, HBQ1, ATAD5, KRTAP27-1, STX18, DCT, PRKAR1A, TMEM192, LYRM2, UBR3, MINPP1, MTFR2, FCER2, OVCH2, BCL2A1, CCL23, STK31, PDPK1,
CD55, RBM47, SELENBP1, CTNS, CA1, CC2D1B, TM2D1, PKHD1, DCTN4, GFRAL, BTF3L4, RHBDL3, PLA2G2D, ALX1, LPAR6, ST8SIA3, CIMIP7, ZNF608, OR4D2, ZNF791, KTI12, OR13A1, GMNC, FN3KRP, SF3B5,
CORO1A, ATP7B, TYRP1, TNR, PCDHA13, PTRH2, TMEM215, AADAC, TNRC6A, EPHA3, NUP88, MARS2, SLC17A2, SERPINB12, COX5B, FAM216A, OR5A1, USP25, SLC17A6, UPK3BL1, IL2, GTSF1, ATP5MGL, ERVFRD-1, OR6K6,
TMX3, GTF2E2, ADRA2A, PNKD, FILIP1L, IHO1, OR2T1, TLCD4, TRAT1, PXYLP1, TIGD2, CLEC1B, TMC1, KREMEN1, OR2A25, ZNF112, SYCE1, ST18, SERTAD3, ST6GALNAC6, KTN1, MORC2, ZWINT, AQP4, CHN1,
SPHK2, SSBP3, MYBPC1, RERE, TRIM44, TOM1, SLC2A7, OTC, SELENOM, UBE2Q2, OR5C1, THOC1, CUL1, XK, MAN1A2, IKZF2, ORAI2, TMEM191B, SNAPIN, EPRS1, PRMT2, CENPI, IBSP, DDO, C3AR1,
SLFN11, LRP11, PXMP2, NCOA3, IL5, MC3R, PRKRIP1, TMPRSS7, H2AX, AHCYL2, FANCA, MBD1, RPS9, ANXA13, PIAS3, SCPEP1, SRP54, DYNLT2, CCDC89, E2F2, INTU, ADAMTS16, ADIPOR2, LYZL2, TSEN15,
AMBN, OR52E5, CCDC181, CCDC90B, AKAP3, POLR2M, GSDMC, MED30, KSR2, DHRS7B, FAM241A, INPP4A, DNAJB7, HOXB3, TRPS1, MBL2, CCDC192, FOXJ3, TES, E4F1, PGP, LOC107987479, DCLK2, OR2V2, LRRC41,
NXF3, THAP2, PSKH1, CABLES1, HAO1, ZNF652, OR6X1, DUSP28, SLC39A10, G2E3, B3GLCT, RNASET2, TMX4, OTOGL, SLC39A8, SLC16A4, BORCS7, STK4, PLAC8, EXD2, MAD1L1, NUDT1, ARHGAP36, SYTL5, AXDND1,
METAP1, LRRC24, POU3F4, GALNT1, HECTD4, LMO4, ZNF317, AKAP13, ATP6AP2, SLC28A2, BRIP1, PSMD11, IGSF1, SCFD1, PAIP1, TNFSF4, PCDHB1, GSPT2, PTPRQ, FAM240B, GOLPH3L, GLRA2, GPATCH4, DIPK1C, PKHD1L1,
TPRG1, TMEM225, RNF17, OR8B4, COL1A2, SNRPE, PHF24, YBEY, PCDHGB7, COPB1, MICU3, SPAG5, PCDHB14, PTP4A2, PRKCB, KCNQ1, ACAP1, NEMP2, GPR143, RRH, PHF8, MORC3, SERPIND1, NDC1, MMP3,
ZNF266, CLCN7, SLC44A1, FBXW8, OR13C8, UCN3, OR6Y1, RIT2, FER1L6, ANO3, NOP10, TRDMT1, ANKRD40, EDA, ZRANB1, GCA, PKIG, TRIM22, SUB1, SEL1L2, SMARCAD1, DCTN3, UBR7, GPR174, GON7,
PAFAH1B2, ASXL2, KCNJ13, LIAT1, KDELR1, BMP15, SLC25A26, OR5V1, SUSD5, FLII, CCDC148, AWAT2, ARPC5, DNAJC18, OR4D11, GPR82, H3-4, OGFRL1, OR2B11, CDK2AP2, MAB21L1, CRYGC, SLC1A2, DDX60, MGST2,
WIPI2, DOT1L, SLC12A1, SAPCD2, PSMD4, ADCYAP1, AADACL2, KPRP, EFEMP2, CNTNAP2, IMPA1, CNOT11, SEC61A2, HUWE1, OR10C1, GRAMD1C, EIF1B, HMMR, MAP9, PCDHB15, H2AP, DRC8, TDG, CLINT1, ZSCAN12,
PKD1, POLR2C, OR52E4, OR13G1, TPST1, CRISP3, METTL9, KCNN3, OTOL1, PSME2, CFAP97D1, MAPK1IP1L, ACBD7, MYNN, GRIPAP1, MAN2B1, NRDE2, GPR141, POLE2, PLXNA2, C1QL2, AP3B2, MIOX, HNRNPC, SYF2,
HBE1, FICD, FBXL5, TPBG, HEY1, OPALIN, FANCL, NCKAP5, IL34, SEC23IP, DGUOK, C1QTNF5, CCDC126, STX17, RTTN, SLC60A2, MMP1, HSBP1L1, NLRP2B, TMEM255B, EEF1AKMT2, BHMT, MGRN1, ITLN1, SMOX,
CLEC16A, TRUB1, B3GALT2, ECHDC1, OR13D1, MITF, CPNE3, UBAP1, IQGAP3, OR1A2, SERPINB8, FAM204A, SIAH3, ANP32A, SUCNR1, CDH19, RNASE12, LYG2, ITGBL1, HMOX2, SNN, TESK2, WDR38, MRPS31, TRIM31,
SLC8B1, PNMA8A, AICDA, SYNE2, STON2, USH2A, TMEM223, NECAP1, ALCAM, RPL23A, FAM171A1, OR10P1, LECT2, MAML3, CXADR, OR5A2, CPSF7, LASP1, ADGRF5, SCYL3, PCDH9, PCDHAC2, TC2N, GP1BA, MPZL2,
PABPC1L, NTMT1, FGF7, MREG, ARHGAP15, SETX, PRXL2C, DNAH7, SLC25A12, ROS1, NR6A1, IFT80, MFF, FGFBP1, SELE, OR51V1, RPN2, ART4, HAND2, TMEFF2, PLRG1, SPTBN2, MICU2, TTC6, CD69,
OLIG3, SCARA5, STIL, CEBPZOS, PMS1, F13B, SCML2, ONECUT1, ISOC2, BPHL, STPG2, FKBP1C, MEIS1, CCDC73, ERCC6L, DNAH5, SNF8, RDH12, HPGD, SEPSECS, ENPP6, COX7C, TENT4B, RERGL, ARPC1B,
NDUFS7, MS4A5, PELI1, OLR1, FBXW2, CD163, CSRP3, CLNS1A, ZNF778, PRRC1, HSD3B7, TRIML1, OR4A47, PROS1, LRRC49, SLC43A1, FAR2, OBP2B, SLC25A2, PCLAF, MRE11, BLTP3A, ALMS1, SERPINA12, INPPL1,
CP, OR2K2, WDR41, TMC3, FAM229B, CELF1, TUBE1, SPATA17, MRPS18B, RUFY1, MTERF1, OLIG1, PPP1R10, SRSF1, GSTK1, VPS54, FAM107B, MAP3K19, DTD2, OR10K1, TUBG1, NIPA1, RETREG3, CTXN2, PSMA8,
AARS2, MRPL1, LRIF1, IFT88, NUCKS1, SERPINB7, CAPSL, MEFV, TPGS1, TARS2, DTWD2, ATP6V0D2, PNKP, FBLN7, PEX16, MAP7D3, MAPRE2, AGTR2, RBBP9, UTP23, LIX1, TMEM232, DTX2, NOMO3, MGAM,
LARGE2, RFX5, NDUFAF6, ETF1, FANCD2, TRAPPC3L, ZCCHC12, ANKS4B, DNAJC25, TBC1D21, PDE7B, TNK1, SND1, FAM151B, HP1BP3, WBP1L, MPDU1, SMIM17, SYCN, NDUFAF4, CDAN1, MAGEC3, SMIM7, TCP1, GAA,
SPINK6, GRXCR1, WASHC4, MLC1, ANXA2, ARSK, LVRN, SFXN4, DEPDC5, ID1, OR2A1, ALG3, HSD17B7, NDUFA3, RAB19, SKIDA1, SECTM1, OR1N2, SEMA3E, KIAA0586, ASZ1, OR10H3, EEF1AKMT4, ATP10B, TBC1D12,
MYRFL, RGS6, CLHC1, PARD6G, NAA38, OR2D3, CYB5D1, MPC1L, IL1R1, TUT7, BTAF1, MORN3, TEX50, RAB3GAP1, OR5D16, TUBB, EIF3B, PMVK, POC5, ZMPSTE24, FBP1, CCDC43, USP44, AKIRIN2, MPO,
COX11, TAS2R4, PRSS12, PPP1R21, RNF225, N4BP2, NKX2-5, ELOVL6, AGR3, ACKR3, MED12, SYCP2, CERT1, ELP5, SQOR, RAD54B, DAB2, SV2A, NUDT19, NATD1, MEST, RBMX2, ASPA, CWF19L2, DRC7,
BAHCC1, JMJD1C, FAM170A, CEACAM18, UPB1, USP21, ADI1, RPL37A, BLTP2, MMUT, RDH16, PABPC5, RPS23, SBDS, FAM114A2, ATXN7L3B, OR51T1, TTPA, MFAP3, NUP210L, SYCP2L, PI15, ZDHHC18, GTF3C3, PPM1H,
MKLN1, KNL1, POU4F2, S1PR1, DCN, ACTRT3, OR5AS1, IL25, NPEPL1, SCML4, NAP1L5, MROH2A, TPO, ALDH7A1, RC3H1, ZSWIM2, OR2L8, HPS6, RAG2, APBB1IP, SPAG6, PSMA6, TLR3, ASIC5, FAM117A,
NLRP5, FSCB, CBY2, PLA2G7, KRT39, KIF14, MUSK, COQ2, LAMTOR1, GTF3C6, OR52B4, HES2, PRTG, CD163L1, RPL28, UBE2L5, SPRYD7, FDFT1, SLC28A1, GABRG2, ARRDC5, ZNF449, PRUNE1, UBE2E3, DNPH1,
ADCY6, CCDC83, EIF1, SACS, VPS33A, TTC23L, ZP3, FAM53C, PINLYP, GLIPR1, THNSL1, OGT, CYP17A1, VSTM2A, PSME1, G6PC1, UBA5, PCDHGA5, SEMG2, CACNA1F, CNOT7, SCGN, HOXA2, PMP2, EXOC3,
SLC39A12, PLEKHM1, RRAS, ENAM, SFPQ, KGD4, HSPA9, NECTIN4, RIPPLY3, COPS3, ELOF1, ZC3H13, RORA, KITLG, SACM1L, COL4A5, PCBP2, C1QTNF7, CCDC169-SOHLH2, PABPC3, TEX29, IMMP2L, MTERF2, ARAP2, METAP1D,
SIX2, COL28A1, ZNF233, PTH2R, PAIP2, POLE4, TTLL9, MCM7, FNBP4, GSR, RPF2, RAD18, TEFM, TXNL4A, DNAH6, TPR, MS4A14, COX7A2, COG3, COMMD7, FKBP9, RAB33B, PPP3CC, DPH5, LY96,
POLR3C, GLOD5, GLMP, XCR1, AURKAIP1, KCNJ8, EGFL7, PNPT1, TMPRSS11E, MYT1L, WDR31, RPL15, MVB12A, NOB1, GBGT1, TENT5B, HELQ, MRPS18C, ZBTB25, PCDHGA9, ABLIM1, TNKS2, SSB, DDX39A, UBASH3B,
TMEM128, IL5RA, CD300LG, OSTC, IREB2, LDAF1, KCNC3, FZD6, SNX4, ZNF383, CDK2AP1, SLC38A2, CKS2, LUC7L, NEK2, IFT52, LOC105378220, ISY1-RAB43, ZNF180, DUSP10, PPARGC1A, DYRK1B, BPGM, TMPRSS11D, FAM32A,
OLA1, CABYR, ST3GAL5, ARHGAP18, TIA1, OR6N2, RTL3, ZDHHC1, RARS2, ORC3, PPIG, PDHX, HSD17B11, NFU1, SLC25A43, PP2D1, OR52M1, CATSPERB, CCDC32, SLC13A1, CCDC6, OR5P3, GPM6A, SPTSSB, FAM110C,
LILRB5, POP5, TMEM69, DNAJB13, ZKSCAN8, CMSS1, LRRTM4, AKAP5, SNRPC, MRNIP, DHRS9, PNMA5, DDX19A, ERGIC2, DENND2D, RHBDD2, KIFC3, BPIFA1, GNPAT, EFEMP1, WDR25, NKG7, UBE2C, OR2AT4, SAT2,
DDX59-AS1, FSAF1, ATF6B, CHAC2, AKAP14, HMGXB4, IL36B, ECI2, SERPINB13, GNB4, GORASP2, DEPDC1, SGPP2, NTN4, P2RY10, F8A1, RPLP2, MBNL1, FGFBP3, EGR1, KCNC1, TRAF6, SP4, IL17RD, CDY2A,
VMA21, MYH15, APOBEC1, ESR1, CCR9, SEM1, KCNK2, PPP1R2B, GPA33, SLIRP, TIFAB, TMEM39A, SP5, PSMC3, POLR2E, SERPINI2, PCDHGB2, KCNK13, ATP5PO, MTHFD2, ARHGEF12, DMXL1, ADAM9, OR8B8, CCDC107,
SLAIN2, SLC11A1, NSUN5, ABHD5, LDHC, PLK4, SFTPD, MED17, ABCF1, SRP19, NYAP2, ZRANB2, CD300LD, MBD4, EMILIN2, JADE3, PCNX4, MPC1, MRPL13, BMX, CCDC8, PTBP2, ALDH1A1, LRRC69, EIF4G1,
ZNF106, MTCL3, TRPC7, CALB1, KANSL1, STEAP1B, OR6C68, CLEC1A, THADA, ACTR10, DHRS3, TTC5, KCNRG, OR10A4, SNRPN, BORCS8, PHOX2B, RNF138, ACTR8, MFAP5, QTRT2, LGALS12, CCDC68, EVA1C, SLC35A2,
GRK6, HSPB1, TOMM7, TBC1D9, RPS28, DDX56, NDUFA7, ATF7IP, CLEC10A, PRPSAP1, SYT16, TMPRSS4, KLHL24, ITK, VAPB, EBI3, JAG1, CFAP276, HAVCR2, TM4SF19, ACOT9, CCNH, COPS2, LRRFIP2, ABCA6,
TMEM71, TBPL2, CLASP1, MIB1, SLC12A6, FHIP2A, ERRFI1, AP3M2, MAT2B, TBC1D20, DNAH2, OR51F2, SLC9C2, FXN, SCRN2, DNAJC10, TM7SF3, PTPN5, CBR4, FMN2, MED21, EFCAB10, C1QTNF1, ABHD11, OR2T6,
TDRD12, XRCC5, KLHL13, EDN1, GPX3, HPN, CXXC1, CTR9, CPAMD8, PDE6C, PCDHB3, PCDHGA3, PCDHGA4, IL33R, POU6F2, RPL6, SFI1, CYP20A1, RHAG, A1CF, CDK12, TAL1, RPLP1, LRCH3, DDIT4L,
TUFM, TAS2R39, OR4F6, TMEM126B, ESD, TTPAL, GNG11, FRMD3, CYLC2, LEAP2, DEFB130B, TTI2, ACP6, NEK4, CECR2, INTS3, HEATR1, CLEC9A, KDM5D, SLC35B1, RPL38, ATXN2, IMMT, DNAJC6, CLEC6A,
SOSTDC1, TNFRSF9, PARK7, KIFAP3, PSMD13, TAAR1, RAP2B, UHMK1, SPG21, PCDHA10, RANGAP1, NOC3L, TEKT3, ANP32B, ATG4B, ITGB1BP2, SAP30BP, TANC1, RECQL5, STAT1, CHCHD7, NME6, TCEAL9, FHIP1A, HAUS6,
KLHL36, ZNF22, RGN, MTF2, SLC27A4, DEFB107A, POLE3, TET3, MBTPS1, LMO3, VPS72, SLC2A1, CIMAP1C, RMP64, ZFHX3, UBA2, HDAC2, GSAP, IL17C, IL18R1, UBE2S, DIS3L, HOMER1, MLLT3, MAF,
ZNF23, MRPL58, TEX47, IGIP, IL36R, PRSS21, GAD1, UGT2A3, MOB3A, GRHPR, GXYLT2, TGM7, RPSA, ANKRD53, C1RL, KAT8, RWDD2A, ACSF3, PCDHGB4, LMTK3, ZKSCAN7, FLG2, PGM3, GPRC5D, RFX6,
ZNF346, GPR22, PYROXD1, PIP4P2, NOBOX, MED11, RB1CC1, PPP1CA, GDF7, ZNF189, NPSR1, MRPL50, CETN1, FPR1, SPATA6, OAZ3, OR10D3, PKP2, MRPL9, TIMM10, SMPD1, PFN4, CAMLG, ERMN, FAM228B,
H2AC4, PECR, TMEM169, ZNF510, RBM25, AAR2, CDCA7L, TRPM7, MMP12, MEIOB, CENPE, SENP7, VPS4A, CLTA, PRR18, PGLYRP1, CLXN, ARB2A, TMEM253, CLDN16, DUSP22, SNTN, TOMM22, ARL8A, CIMAP2,
PSMD14, CNGB3, RBMXL1, TRAP1, PDCD7, COMMD1
